# prechordal plate formation

Organism: Rattus norvegicus
Source: Gene Ontology annotations
Aspect: biological process
Evidence codes: ISO sequence orthology

The formation of the prechordal plate. The prechordal plate is a thickening of the endoderm at the cranial end of the primitive streak formed by the involution of Spemann's organizer cells. The prechordal plate and the notochord induce the formation of the neural plate from the overlying ectodermal cells.

Genes annotated directly (1):
- Ssbp3 (single stranded DNA binding protein 3): involved in, ISO

Identifier: GO:0021501
Parent terms: is a anatomical structure formation involved in morphogenesis; part of nervous system development
